ZNF778 (zinc finger protein 778)
Homo sapiens, DoRothEA, low-confidence levels D and E

Confidence scale: A (highest, curated) to E (lowest, predicted from motifs or co-expression)

Confidence E, positive mode of regulation (441):
AAGAB, AAR2, ABCF1, ABCF2, ABCF3, ABRAXAS2, ACTR8, ADGRL1, ADSL, AGO1, ALG1, ALG11, AMFR, ANKHD1-EIF4EBP3, ANKRD11, ANKRD52, AP1G1, AP5B1, APC, AREL1, ARHGAP35, ARID1A, ARIH2, ARMC8, ASB1,
ATG16L1, ATMIN, ATP6V0A2, ATXN1L, ATXN7L3, BAG5, BAZ1B, BECN1, BEND3, BIRC6, BLTP2, BMS1, BRPF1, BTBD7, BTG1, BTN3A2, C5orf22, C6orf47, C6orf89, CAMSAP1, CCAR2, CCNJ, CD2BP2, CDC42BPB, CENPL,
CEP170B, CFAP157, CFAP263, CHAMP1, CHD4, CHD8, CHPF2, CHUK, CIAO1, CIAPIN1, CLOCK, CLP1, CLUH, CNOT1, CNOT11, COA7, COG2, COG8, COMMD6, COX5B, COXFA4L2, CPSF3, CSTF1, CSTF2T, CTDP1,
CTR9, CUL1, CUL3, DCAF1, DCTN5, DCUN1D2, DDB1, DDX20, DDX28, DDX42, DDX52, DERL2, DGCR8, DHDDS, DHX30, DHX33, DHX37, DHX38, DHX57, DHX8, DNAJC11, DNAJC14, DNAJC24, DNAJC5, DOLK,
DPH2, DSTYK, DYNC1LI2, E2F6, EDRF1, EEF2KMT, EID2, EIF1AD, EIF3B, EIF4G1, EIF5, EIF5B, ELP3, ERCC4, ERVK3-1, EXO5, EXOSC6, FAF2, FAM168B, FASTKD5, FBXL18, FBXO9, FBXW2, FEM1A, FEN1,
FICD, FITM2, FLAD1, FTSJ3, FXR2, GAPVD1, GCC1, GCN1, GHRL, GIGYF2, GLYR1, GOLGB1, GORASP1, GOSR1, GPN2, GPR107, GPR75, GTF3C2, GTF3C4, HARS1, HECTD1, HERC2, HIF1AN, HIPK2, HIRA,
HPS6, HUWE1, ICE1, IFI27L2, IMMP2L, INTS5, IP6K1, IPO9, IQCE, IRGQ, KIAA0232, KLF13, KLHDC10, KLHL18, KMT2D, KPNA1, KPNB1, KTI12, LANCL2, LARP1, LCMT2, LETM1, LRRC47, LSG1, LTV1,
M6PR, MARS1, MARS2, MASP2, MCM3AP, MDN1, MED1, MFAP1, MIEF1, MOCS3, MON1B, MPHOSPH10, MRM2, MRPS17, MRPS23, MTF1, MTMR1, MTMR12, MTOR, MTPAP, MUL1, NACC1, NACC2, NARS1, NAT10,
NCOA5, NDRG1, NDST1, NEU3, NF2, NFX1, NOC2L, NOL11, NOL6, NOL9, NOP9, NPLOC4, NSD1, NSUN2, NUFIP1, NUP88, OGFOD1, OPA3, P2RX5-TAX1BP3, PALB2, PCNX3, PCSK7, PCYT1A, PDCD11, PDCD6,
PDE12, PDPK1, PGAM5, PIGS, PIGW, PITPNA, PLAGL2, POFUT1, POLE3, POLR1A, POLR1B, POLR1C, POLR1F, POLR2B, POLR2D, POLR3A, POLR3F, POLR3H, POM121, POM121C, POP1, POP4, PPM1G, PRDM11, PRDM4,
PRKAR2A, PRKDC, PRMT5, PRORP, PROSER1, PRPF19, PRPF4, PRPF6, PRPF8, PRR14L, PRRC2B, PSEN1, PSKH1, PSMD11, PSMD2, PSMD3, PSME3, RABEP1, RAD54L2, RALGAPB, RBM15B, RBM28, RGP1, RIC8A, RIOX1,
RIPK1, RNASEH1, RNF121, RNF216, RNF31, RNF40, RNF41, RNF6, RNPS1, RPL7L1, RPRD1B, RPTOR, RPUSD1, RPUSD2, RRP15, RRP1B, RRP36, RSPH4A, RTCB, RTL6, RUNDC1, SAR1B, SART3, SBNO1, SCAP,
SCO1, SDAD1, SEC16A, SEC24C, SEC61A1, SETD1A, SETD1B, SETD6, SF3A3, SLC25A44, SLC35B1, SLC35C1, SLC35E1, SLC5A6, SLC67A2, SLC7A1, SMARCD1, SMARCD2, SMC1A, SMCR8, SNIP1, SNRNP200, SNX11, SNX19, SOCS7,
SON, SPRING1, SPRTN, SRCAP, SRSF8, SUPT16H, SUPT6H, SUV39H1, SYVN1, SZT2, TADA2B, TAF5L, TASOR2, TBC1D14, TBCCD1, TBP, TCF20, TECPR2, TEX2, TFB2M, TFIP11, TGFBRAP1, THUMPD3, TMEM121B, TMEM127,
TMEM185B, TMEM256, TNPO2, TOE1, TOMM7, TP53RK, TPR, TRAPPC10, TRAPPC14, TRIM26, TRIM35, TRIM39, TRIM62, TRIP12, TRMT6, TSN, TSR1, TSSK4, TSTD2, TTI1, TTPAL, TUBB1, TWNK, TXLNA, TYW2,
UBE3C, UBIAD1, UBN1, UBR4, UCK2, UCP3, UFSP1, UGGT1, UMPS, URB2, USF3, USP19, USP22, USP34, USP7, UTP15, UTP20, UTP3, VAPB, VPS18, VPS26C, VPS33A, WDR3, WDR46, WDR5,
WDR55, WDR74, WDR77, WDR82, XPO5, YKT6, YTHDF1, YTHDF2, ZBED4, ZBTB24, ZBTB39, ZBTB42, ZC3H13, ZDHHC3, ZDHHC5, ZFP3, ZHX3, ZKSCAN2, ZNF142, ZNF155, ZNF275, ZNF324, ZNF324B, ZNF35, ZNF398,
ZNF45, ZNF48, ZNF584, ZNF587B, ZNF629, ZNF689, ZNF740, ZNF746, ZNF749, ZNF79, ZNFX1, ZSCAN25, ZSCAN29, ZSCAN32, ZXDC, ZZEF1
